Organism: Mus musculus
Source: miEAA, miRWalk GO mature

microRNAs (11):
mmu-miR-124-3p mmu-miR-297a-5p mmu-miR-200a-3p mmu-miR-30e-5p mmu-miR-758-3p mmu-miR-34b-5p mmu-miR-15a-5p mmu-miR-17-5p mmu-miR-340-5p mmu-miR-141-3p mmu-miR-301b-3p

microRNA set: GO0060349 bone morphogenesis
